Phenotype: muscle cell of abdominal 7 ventral acute muscle 3
Species: Drosophila melanogaster
Database: FlyBase phenotype annotations (phenotypic class, or the anatomical structure affected)
Description: Any muscle cell (FBbt:00005074) that is part of some abdominal 7 ventral acute muscle 3 (FBbt:00058720).
Identifier: FBbt:00000916
Synonyms: A7 VA3 cell
Parent terms: is a muscle cell of ventral acute muscle 3; is a abdominal 7 ventral acute muscle cell; part of abdominal 7 ventral acute muscle 3

Genes whose perturbation gives this phenotype (4):
- ap (apterous): ap<P44> PMID:1524829
- LanA (Laminin A): LanA<9-32> (embryonic stage) PMID:7781902
- Dr (Drop): Dr<Δ68> PMID:9486795
- numb (numb): numb<1> PMID:9428422
